GO term: serine hydrolase activity
Species: Bos taurus
Database: Gene Ontology annotations
Description: Catalysis of the hydrolysis of a substrate by a catalytic mechanism that involves a catalytic triad consisting of a serine nucleophile that is activated by a proton relay involving an acidic residue (e.g. aspartate or glutamate) and a basic residue (usually histidine).
Identifier: GO:0017171
Parent terms: is a hydrolase activity
Child terms with annotated genes: serine-type peptidase activity (184)
Aspect: molecular function
Evidence codes: IBA biological aspect of ancestor; IEA electronic annotation

Genes annotated directly (4):
- AADAC (arylacetamide deacetylase (esterase)): enables, IBA; IEA
- RBBP9 (RB binding protein 9, serine hydrolase): enables, IEA
- NCEH1 (neutral cholesterol ester hydrolase 1): enables, IBA
- ACHE (acetylcholinesterase): enables, IEA

Further genes annotated to more specific terms (184):
A0A1R3UGP4, A0A3Q1MEU3, A0AAA9SLW0, A0ABI0NQP1, ACE, ACR, APEH, AZU1, C1R, C1RL, C1S, C2, CELA1, CELA2, CELA3, CFB, CFD, CFI, CLPP, CMA1A, CMA1B, CORIN, CPVL, CTRA, CTRB1,
CTRB2, CTRC, CTSA, CTSH, DPP10, DPP4, DPP6, DPP7, DPP8, DPP9, E1B9E7, ELANE, EML3, F10, F11, F12, F1MSR1, F2, F7, F9, FAM111B, FAP, FURIN, GZMA, GZMB,
GZMK, GZMM, GZMO, HABP2, HGFAC, HP, HPN, HTRA1, HTRA2, HTRA3, HTRA4, IMMP1L, IMMP2L, KLK1, KLK10, KLK12, KLK13, KLK14, KLK15, KLK4, KLK5, KLK6, KLK7, KLK8, KLK9,
KLKB1, LOC100125946, LOC101902149, LOC112443497, LOC112447768, LOC505326, LOC505658, LOC508858, LOC509956, LOC527795, LOC529047, LOC617313, LOC786126, LOC786948, LOC788394, LONP1, LONP2, LTF, MASP1, MASP2, MBTPS1, MMP8, MST1, OVCH1, OVCH2,
P00766, P00767, P05805, PAMR1, PARL, PCSK1, PCSK2, PCSK4, PCSK5, PCSK6, PCSK7, PLAT, PLAU, PLG, PRCP, PREP, PREPL, PROC, PROZ, PRRG1, PRRG4, PRSS1, PRSS12, PRSS16, PRSS2,
PRSS21, PRSS22, PRSS23, PRSS27, PRSS33, PRSS36, PRSS38, PRSS41, PRSS42, PRSS44, PRSS45, PRSS46, PRSS48, PRSS50, PRSS53, PRSS54, PRSS55, PRSS56, PRSS57, PRSS58, PRSS59, PRSS61, PRSS8, PRTN3, Q29463,
RBP3, RELN, RHBDD1, RHBDD2, RHBDD3, RHBDF1, RHBDL1, RHBDL2, RHBDL3, SCPEP1, SEC11A, SEC11C, ST14, TMPRSS11A, TMPRSS11BNL, TMPRSS11C, TMPRSS11D, TMPRSS11E, TMPRSS11F, TMPRSS11G, TMPRSS12, TMPRSS13, TMPRSS15, TMPRSS2, TMPRSS3,
TMPRSS4, TMPRSS5, TMPRSS6, TMPRSS7, TMPRSS9, TPP1, TPP2, TPSB2, TYSND1
